dioxygenase activity
Dictyostelium discoideum, Gene Ontology annotations

Catalysis of the incorporation of both atoms of molecular oxygen (O2) into the substrate.

Identifier: GO:0051213
Parent terms: is a oxidoreductase activity
Child terms with annotated genes: oxidoreductase activity, acting on single donors with incorporation of molecular oxygen, incorporation of two atoms of oxygen (14); 2-oxoglutarate-dependent dioxygenase activity (24); oxidoreductase activity, acting on paired donors, with incorporation or reduction of molecular oxygen, NAD(P)H as one donor, and incorporation of two atoms of oxygen into one donor (2)
Aspect: molecular function
Evidence codes: IEA electronic annotation

Genes annotated directly (1):
- DDB_G0279843 (hypothetical protein): enables, IEA

Further genes annotated to more specific terms (39):
DDB_G0287555, jcdD, Ddaco, DDB_G0270778, gloB2, DDB_G0288859, DDB_G0282495, DDB_G0274231, fhbA, jcdC, DDB_G0287671, tdo, hpd, DDB_G0293582, adi1, jcdF, alkB, DDB_G0284409, DDB_G0275385, jcdB, DDB_G0275577, DDB_G0293542, fhbB, jcdE, phyA,
haao, DDB_G0349042, DDB_G0274043, hpdl-2, DDB_G0273031, DDB_G0292888, rbbB, hpdl-1, lipA, jcdG, hgd, DDB_G0283291, jcdA, DDB_G0286203
